hypothyroidism
Danio rerio, Alliance of Genome Resources disease annotations

A thyroid gland disease which involves an underproduction of thyroid hormone.

Identifier: DOID:1459
Synonyms: hypothyroidisms; thyroid deficiency; thyroid insufficiency; Thyroid-Stimulating Hormone Deficiencies; Thyroid Stimulating Hormone Deficiency; TSH Deficiencies
Parent terms: is a syndrome; is a thyroid gland disease
Child terms with annotated genes: congenital hypothyroidism (44); Bamforth-Lazarus syndrome (1); thyroid hormone resistance syndrome (4); Johanson-Blizzard syndrome (1)
Evidence codes: IEA electronic annotation; TAS traceable author statement

Associated genes (126):
- adrb2a (adrenoceptor beta 2, surface a): marker via orthology, IEA based on Adrb2 (Rno)
- adrb2b (adrenoceptor beta 2, surface b): marker via orthology, IEA based on Adrb2 (Rno)
- alad (aminolevulinate dehydratase): marker via orthology, IEA based on Alad (Rno)
- anxa1a (annexin A1a): marker via orthology, IEA based on Anxa1 (Rno)
- anxa1b (annexin A1b): marker via orthology, IEA based on Anxa1 (Rno)
- anxa1c (annexin A1c): marker via orthology, IEA based on Anxa1 (Rno)
- anxa1d (annexin A1d): marker via orthology, IEA based on Anxa1 (Rno)
- anxa2a (annexin A2a): marker via orthology, IEA based on Anxa2 (Rno)
- anxa2b (annexin A2b): marker via orthology, IEA based on Anxa2 (Rno)
- anxa5a (annexin A5a): marker via orthology, IEA based on Anxa5 (Rno)
- anxa5b (annexin A5b): marker via orthology, IEA based on Anxa5 (Rno)
- apoea (apolipoprotein Ea): marker via orthology, IEA based on Apoe (Rno)
- apoeb (apolipoprotein Eb): marker via orthology, IEA based on Apoe (Rno)
- appa (amyloid beta precursor protein a): marker via orthology, IEA based on App (Rno)
- appb (amyloid beta precursor protein b): marker via orthology, IEA based on App (Rno)
- aqp3a (aquaporin 3a): marker via orthology, IEA based on Aqp3 (Rno)
- aqp3b (aquaporin 3b): marker via orthology, IEA based on Aqp3 (Rno)
- arsa (arylsulfatase A): implicated via orthology, IEA based on Arsa (Rno)
- atp2a2a (ATPase sarcoplasmic/endoplasmic reticulum Ca2+ transporting 2a): marker via orthology, IEA based on Atp2a2 (Rno)
- atp5po (ATP synthase peripheral stalk subunit OSCP): marker via orthology, IEA based on Atp5po (Rno)
- bada (BCL2 associated agonist of cell death a): marker via orthology, IEA based on Bad (Rno)
- badb (BCL2 associated agonist of cell death b): marker via orthology, IEA based on Bad (Rno)
- bdnf (brain derived neurotrophic factor): marker via orthology, IEA based on Bdnf (Rno)
- cat (catalase): marker via orthology, IEA based on Cat (Rno)
- cav1 (caveolin 1): marker via orthology, IEA based on Cav1 (Rno)
- cdk5r1a (cyclin dependent kinase 5, regulatory subunit 1a (p35)): marker via orthology, IEA based on Cdk5r1 (Rno)
- col1a2 (collagen, type I, alpha 2): marker via orthology, IEA based on Col1a2 (Rno)
- col2a1a (collagen, type II, alpha 1a): implicated via orthology, IEA based on Col2a1 (Rno)
- col2a1b (collagen, type II, alpha 1b): implicated via orthology, IEA based on Col2a1 (Rno)
- cs (citrate synthase): implicated via orthology, IEA based on Cs (Rno)
- cyp19a1a (cytochrome P450 family 19 subfamily A member 1a): marker via orthology, IEA based on Cyp19a1 (Rno)
- cyp19a1b (cytochrome P450 family 19 subfamily A member 1b): marker via orthology, IEA based on Cyp19a1 (Rno)
- dclk2b (doublecortin like kinase 2b): marker via orthology, IEA based on Dcx (Rno)
- dio2 (iodothyronine deiodinase 2): implicated, TAS (lv2) PMID:31504428; TAS (lv1) PMID:31504428
- dpysl2a (dihydropyrimidinase like 2a): marker via orthology, IEA based on Dpysl2 (Rno)
- dpysl2b (dihydropyrimidinase like 2b): marker via orthology, IEA based on Dpysl2 (Rno)
- duox (dual oxidase): implicated, TAS (zf3299) PMID:31678421; TAS (zf3300) PMID:31678421; TAS (zf3298) PMID:31678421
- elavl4 (ELAV like RNA binding protein 4): marker via orthology, IEA based on Elavl4 (Rno)
- f7 (coagulation factor VII): marker via orthology, IEA based on F7 (Rno)
- f7i (coagulation factor VIIi): marker via orthology, IEA based on F7 (Rno)
- foxp3a (forkhead box P3a): marker via orthology, IEA based on Foxp3 (Rno)
- foxp3b (forkhead box P3b): marker via orthology, IEA based on Foxp3 (Rno)
- gip (gastric inhibitory polypeptide): marker via orthology, IEA based on Gip (Rno)
- gpx1a (glutathione peroxidase 1a): implicated via orthology, IEA based on Gpx1 (Rno)
- gpx1b (glutathione peroxidase 1b): implicated via orthology, IEA based on Gpx1 (Rno)
- gsna (gelsolin a): marker via orthology, IEA based on Gsn (Rno)
- gsnb (gelsolin b): marker via orthology, IEA based on Gsn (Rno)
- hsd3b2 (hydroxy-delta-5-steroid dehydrogenase, 3 beta- and steroid delta-isomerase 2): marker via orthology, IEA based on Hsd3b1 (Rno)
- ifng1 (interferon gamma 1): marker via orthology, IEA based on Ifng (Rno)
- igf1 (insulin like growth factor 1): marker via orthology, IEA based on Igf1 (Rno)
- igfbp2a (insulin like growth factor binding protein 2a): marker via orthology, IEA based on Igfbp2 (Rno)
- igfbp2b (insulin like growth factor binding protein 2b): marker via orthology, IEA based on Igfbp2 (Rno)
- il10 (interleukin 10): marker via orthology, IEA based on Il10 (Rno)
- kmt2d (lysine methyltransferase 2D): implicated via orthology, IEA based on KMT2D (Hsa)
- l1camb (L1 cell adhesion molecule, paralog b): marker via orthology, IEA based on L1cam (Rno)
- lipca (lipase C, hepatic type a): implicated via orthology, IEA based on Lipc (Rno)
- map1aa (microtubule-associated protein 1Aa): marker via orthology, IEA based on Map1a (Rno)
- map1ab (microtubule-associated protein 1Ab): marker via orthology, IEA based on Map1a (Rno)
- map1b (microtubule-associated protein 1B): marker via orthology, IEA based on Map1b (Rno)
- maptb (microtubule-associated protein tau b): marker via orthology, IEA based on Mapt (Rno)
- mb (myoglobin): marker via orthology, IEA based on Mb (Rno)
- mbpb (myelin basic protein b): marker via orthology, IEA based on Mbp (Rno)
- mhc2d8.45b1 (major histocompatibility complex class II d8.45b1): implicated via orthology, IEA based on HLA-DRB1 (Hsa); IEA based on HLA-DQB1 (Hsa)
- mhc2dab (major histocompatibility complex class II DAB gene): implicated via orthology, IEA based on HLA-DRB1 (Hsa); IEA based on HLA-DQB1 (Hsa)
- mhc2dbb (major histocompatibility complex class II DBB gene): implicated via orthology, IEA based on HLA-DQB1 (Hsa); IEA based on HLA-DRB1 (Hsa)
- mhc2dcb (major histocompatibility complex class II DCB gene): implicated via orthology, IEA based on HLA-DQB1 (Hsa); IEA based on HLA-DRB1 (Hsa)
- mhc2dgb (major histocompatibility complex class II DGB gene): implicated via orthology, IEA based on HLA-DRB1 (Hsa); IEA based on HLA-DQB1 (Hsa)
- mstna (myostatin a): marker via orthology, IEA based on Mstn (Rno)
- mstnb (myostatin b): marker via orthology, IEA based on Mstn (Rno)
- mt-nd3 (NADH dehydrogenase 3, mitochondrial): marker via orthology, IEA based on Mt-nd3 (Rno)
- mthfr (methylenetetrahydrofolate reductase (NAD(P)H)): marker via orthology, IEA based on Mthfr (Rno)
- myh6 (myosin, heavy chain 6, cardiac muscle, alpha): marker via orthology, IEA based on Myh6 (Rno)
- myh7 (myosin heavy chain 7): marker via orthology, IEA based on Myh6 (Rno)
- myh7l (myosin heavy chain 7-like): marker via orthology, IEA based on Myh7 (Rno)
- ncam1a (neural cell adhesion molecule 1a): marker via orthology, IEA based on Ncam1 (Rno)
- ncam1b (neural cell adhesion molecule 1b): marker via orthology, IEA based on Ncam1 (Rno)
- ncoa1 (nuclear receptor coactivator 1): marker via orthology, IEA based on Ncoa1 (Rno)
- ncor1 (nuclear receptor corepressor 1): marker via orthology, IEA based on Ncor1 (Rno)
- nefla (neurofilament light chain a): marker via orthology, IEA based on Nefl (Rno)
- neflb (neurofilament light chain b): marker via orthology, IEA based on Nefl (Rno)
- nefmb (neurofilament medium chain b): marker via orthology, IEA based on Nefm (Rno)
- ngfa (nerve growth factor a (beta polypeptide)): marker via orthology, IEA based on Ngf (Rno)
- ngfb (nerve growth factor b (beta polypeptide)): marker via orthology, IEA based on Ngf (Rno)
- nos2a (nitric oxide synthase 2a, inducible): marker via orthology, IEA based on Nos2 (Rno)
- nos2b (nitric oxide synthase 2b, inducible): marker via orthology, IEA based on Nos2 (Rno)
- npy (neuropeptide Y): marker via orthology, IEA based on Npy (Rno)
- otofa (otoferlin a): marker via orthology, IEA based on Otof (Rno)
- pam (peptidylglycine alpha-amidating monooxygenase): marker via orthology, IEA based on Pam (Rno)
- pcna (proliferating cell nuclear antigen): marker via orthology, IEA based on Pcna (Rno)
- pcsk1 (proprotein convertase subtilisin/kexin type 1): marker via orthology, IEA based on Pcsk1 (Rno)
- pitx2 (paired-like homeodomain 2): marker via orthology, IEA based on Pitx2 (Rno)
- plod2 (procollagen-lysine, 2-oxoglutarate 5-dioxygenase 2): marker via orthology, IEA based on Plod2 (Rno)
- plod3 (procollagen-lysine, 2-oxoglutarate 5-dioxygenase 3): marker via orthology, IEA based on Plod3 (Rno)
- pnpla3 (patatin-like phospholipase domain containing 3): marker via orthology, IEA based on Pnpla3 (Rno)
- pomca (proopiomelanocortin a): marker via orthology, IEA based on Pomc (Rno)
- pomcb (proopiomelanocortin b): marker via orthology, IEA based on Pomc (Rno)
- ptpn22 (protein tyrosine phosphatase non-receptor type 22): implicated via orthology, IEA based on PTPN22 (Hsa)
- reln (reelin): marker via orthology, IEA based on Reln (Rno)
- serpina7 (serpin peptidase inhibitor, clade A (alpha-1 antiproteinase, antitrypsin), member 7): marker via orthology, IEA based on Serpina7 (Rno)
- shha (sonic hedgehog signaling molecule a): marker via orthology, IEA based on Shh (Rno)
- shhb (sonic hedgehog signaling molecule b): marker via orthology, IEA based on Shh (Rno)
- si:ch211-186e20.7 (si:ch211-186e20.7): marker via orthology, IEA based on Serpina7 (Rno)
- slc26a5 (solute carrier family 26 member 5): marker via orthology, IEA based on Slc26a5 (Rno)
- slc2a1a (solute carrier family 2 member 1a): marker via orthology, IEA based on Slc2a1 (Rno)
- slc34a1b (solute carrier family 34 member 1b): marker via orthology, IEA based on Slc34a1 (Rno)
- slc9a1a (solute carrier family 9 member A1a): marker via orthology, IEA based on Slc9a1 (Rno)
- slc9a1b (solute carrier family 9 member A1b): marker via orthology, IEA based on Slc9a1 (Rno)
- smyhc1 (slow myosin heavy chain 1): marker via orthology, IEA based on Myh6 (Rno), Myh7 (Rno)
- smyhc2 (slow myosin heavy chain 2): marker via orthology, IEA based on Myh6 (Rno), Myh7 (Rno)
- smyhc3 (slow myosin heavy chain 3): marker via orthology, IEA based on Myh6 (Rno), Myh7 (Rno)
- sod1 (superoxide dismutase 1, soluble): implicated via orthology, IEA based on Sod1 (Rno)
- sod2 (superoxide dismutase 2, mitochondrial): marker via orthology, IEA based on Sod2 (Rno)
- srd5a1 (steroid-5-alpha-reductase, alpha polypeptide 1 (3-oxo-5 alpha-steroid delta 4-dehydrogenase alpha 1)): marker via orthology, IEA based on Srd5a1 (Rno)
- star (steroidogenic acute regulatory protein): marker via orthology, IEA based on Star (Rno)
- tg (thyroglobulin): implicated via orthology, IEA based on Tg (Rno)
- thbd (thrombomodulin): marker via orthology, IEA based on THBD (Hsa)
- thraa (thyroid hormone receptor alpha a): implicated, TAS PMID:26802880
- tomm70 (translocase of outer mitochondrial membrane 70): marker via orthology, IEA based on Tomm70 (Rno)
- trh (thyrotropin-releasing hormone): marker via orthology, IEA based on Trh (Rno) | implicated via orthology, IEA based on TRH (Hsa)
- tshba (thyroid stimulating hormone subunit beta a): implicated via orthology, IEA based on TSHB (Hsa)
- ucp2 (uncoupling protein 2): marker via orthology, IEA based on Ucp2 (Rno)
- ucp3 (uncoupling protein 3): marker via orthology, IEA based on Ucp3 (Rno)
- wnt3a (wingless-type MMTV integration site family, member 3A): marker via orthology, IEA based on Wnt3a (Rno)
- zgc:113828 (zgc:113828): marker via orthology, IEA based on Serpina7 (Rno)
- zgc:174259 (zgc:174259): marker via orthology, IEA based on Serpina7 (Rno)
- zgc:174260 (zgc:174260): marker via orthology, IEA based on Serpina7 (Rno)

Further genes annotated to more specific terms (38):
- ubr1 (ubiquitin protein ligase E3 component n-recognin 1)
- tpo (thyroid peroxidase)
- arpc5b (actin related protein 2/3 complex, subunit 5B)
- fosab (Fos proto-oncogene, AP-1 transcription factor subunit b)
- ghrb (growth hormone receptor b)
- irs4a (insulin receptor substrate 4a)
- trhra (thyrotropin-releasing hormone receptor a)
- glis3 (GLIS family zinc finger 3)
- tshr (thyroid stimulating hormone receptor)
- pax8 (paired box 8)
- g6pd (glucose-6-phosphate dehydrogenase)
- trhrb (thyrotropin-releasing hormone receptor b)
- ghra (growth hormone receptor a)
- slc26a4 (solute carrier family 26 member 4)
- runx2b (RUNX family transcription factor 2b)
- foxi3a (forkhead box I3a)
- fosaa (Fos proto-oncogene, AP-1 transcription factor subunit a)
- bglapl (bone gamma-carboxyglutamate (gla) protein, like)
- foxi3b (forkhead box I3b)
- ppargc1a (peroxisome proliferator-activated receptor gamma, coactivator 1 alpha)
- slc5a5 (solute carrier family 5 member 5)
- kat6b (lysine acetyltransferase 6B)
- iyd (iodotyrosine deiodinase)
- foxi1 (forkhead box i1)
- nkx2-5 (NK2 homeobox 5)
- atp5pd (ATP synthase peripheral stalk subunit d)
- tbl1x (transducin beta like 1 X-linked)
- foxe1 (forkhead box E1)
- arpc5a (actin related protein 2/3 complex, subunit 5A)
- thrab (thyroid hormone receptor alpha b)
- ezh2 (enhancer of zeste 2 polycomb repressive complex 2 subunit)
- thrb (thyroid hormone receptor beta)
- gh1 (growth hormone 1)
- inhbb (inhibin subunit beta B)
- duoxa (dual oxidase maturation factor)
- ngfrb (nerve growth factor receptor b)
- runx2a (RUNX family transcription factor 2a)
- egr1 (early growth response 1)
